Organism: Homo sapiens
Source: Enrichr library Azimuth 2023
Set type: marker genes of a cell type
Resource: https://azimuth.hubmapconsortium.org/

Genes (9):
- ARHGDIB (Rho GDP dissociation inhibitor beta)
- CD3D (CD3 delta subunit of T-cell receptor complex)
- CORO1A (coronin 1A)
- HMGB2 (high mobility group box 2)
- HMGN2 (high mobility group nucleosomal binding domain 2)
- IL2RG (interleukin 2 receptor subunit gamma)
- IL32 (interleukin 32)
- RAC2 (Rac family small GTPase 2)
- STMN1 (stathmin 1)

Gene set: Lung V2 (HLCA)-ann Level 4-T Cells Proliferating
